Disease: Clear cell sarcoma of kidney
Species: Homo sapiens
Database: Orphanet rare diseases and associated genes
Description: Clear cell sarcoma of kidney is a rare, primary, genetic renal tumor usually characterized by a unilateral, unicentric, morphologically diverse tumor that arises from the renal medulla and has a tendency for vascular invasion. Clinically it presents with a palpable abdominal mass, abdominal or flank pain, hematuria, anemia and/or fatigue. Metastatic spread to lymph nodes, bones, lungs, retroperitoneum, brain and liver is common at time of diagnosis and therefore bone pain, cough or neurological compromise may be associated. Metastasis to unusual sites, such as the scalp, neck, nasopharynx, axilla, orbits and epidural space, have been reported.
Identifier: ORPHA:457246
Parent terms: is a Genetic renal tumor; is a Rare renal tumor; is a Rare disorder potentially indicated for kidney transplant; is a Pediatric renal cancer

Associated genes (6):
- BCOR (BCL6 corepressor): disease-causing somatic mutation(s), PMID:26098867
- IRX2 (iroquois homeobox 2): part of a fusion gene, PMID:25481751 PMID:26493387
- NUTM2B (NUT family member 2B): part of a fusion gene, PMID:22294382
- NUTM2E (NUT family member 2E): part of a fusion gene, PMID:22294382
- TERT (telomerase reverse transcriptase): part of a fusion gene, PMID:25481751 PMID:26493387
- YWHAE (tyrosine 3-monooxygenase/tryptophan 5-monooxygenase activation protein epsilon): part of a fusion gene, PMID:22294382
